USP28 (Homo sapiens): relations recorded in MSigDB transcription factor motif sets

USP28 has its expression controlled by IRF8; MEF2A; POU2F1.